Aplasia Cutis Congenita
Homo sapiens, Harmonizome dataset DisGeNET Gene-Disease Associations

A developmental defect resulting in the congenital absence of skin in multiple or solitary non-inflammatory, well-demarcated, oval or circular ulcers with a diameter of about 1 to 2 cm. Aplasia cutis congenita most commonly occurs on the scalp, but may present in the face, trunk, or limbs. (Human Phenotype Ontology, HP_0001057)

Link: https://www.disgenet.org/browser/0/1/0/C0282160
Set type: disease
Association: gene-disease associations curated from genetic association studies
Measurement: genetic association by data aggregation from genome-wide association and other genetic association studies

Genes (350):
CORO7, GRIN2B, BMS1, ABCB1, BCL9, PIK3CB, AKT1, FSCN1, DDX23, FHL5, HCN2, MCAM, IGF2R, MMRN1, GNAS, ATRX, PRKAB1, NR3C1, BNIP3, TBX1, NR4A3, MED27, ITGA6, SKP2, SBSN,
ELAVL2, TWIST2, PTK7, PRKAR1A, LAMA3, MT-CO2, MYBL1, FOS, PELP1, SLC12A7, LHCGR, FATE1, E2F1, TCF21, NCOA1, ZNRD2, AXIN2, MGMT, RRM1, BRCA2, PMAIP1, ZNF160, COL7A1, NECTIN1, PIK3CA,
CP, SOAT1, CYP17A1, CTTN, GLP1R, TFAP2C, TYMS, ASIC2, TP53, GADL1, GLI3, CGA, TBC1D9, FOLH1, ESRRA, CDK2, SLC40A1, TOP2A, MRC1, DDT, LIN28A, ERCC1, KIT, IGF2, KREMEN1,
MAML2, NBAS, SPEN, PTTG1, MYB, CTNNB1, CTLA4, SMUG1, RASGRF1, DCUN1D1, HLA-G, PINK1, EIF4EBP1, IGF1, AXIN1, NDRG4, PDCD1LG2, CCNB1, SOX2, VIM, CYP11B1, NOS1, IL6, EGF, DHCR24,
MAPK1, EHMT1, STMN1, PROM1, POMC, GLYAT, PTPRC, EPHB2, SDS, NHERF2, ACACB, HSP90AA1, MEN1, TLR4, ATP6V1B2, JUN, NOTCH1, IFNB1, GUSB, MSH2, IGF1R, PDE11A, BECN1, CTBS, SMAD4,
KRT15, BUB1B, DNAH8, ATM, DKK3, NAGLU, VCAN, SMARCA1, UBC, TERT, GFAP, DECR1, S100B, LAMC2, PA2G4, GCG, MUC1, CYP19A1, CREBBP, TMED7, FN1, CXCL8, SKA1, VAV2, BIRC7,
DSP, TWIST1, BCL2, B3GAT1, PCNA, TIMM8A, SARDH, HDC, ACTBL2, TMED7-TICAM2, MAT2B, MINDY4, GSTP1, SFPQ, CCND1, FABP7, CDKN2A, ALOX15B, XIAP, PECAM1, AQP1, ARMC5, ZGLP1, CRH, EOGT,
SPP1, INHA, CD44, SERPINA3, SRC, SLC2A1, ITGAV, SOX10, UBA2, NFIB, TICAM2, ERBB2, SPN, ID1, PBK, AZIN2, COX7B, RASSF1, SOS1, AGT, GJB6, BCL2A1, PIK3CG, PLEC, PPARG,
RARRES2, APC, JUND, BARD1, DLL4, HRH3, TFAP2A, FCGR1A, MRAP2, MAPK8, NUMA1, LY96, LONP1, HSPA9, KCTD11, MELK, AMER1, ADK, BIRC2, CD14, DIABLO, RBPJ, KRAS, SORD, PSMD9,
PTEN, STK11, VEGFA, HMSD, ARSA, NR5A1, DAPK1, PTGS2, CXCR4, GEMIN2, CYP26C1, FOXO3, ACTG2, SULT2A1, HGF, EPCAM, CDA, ACADVL, FGFR3, GPX4, DOCK6, CD36, CD274, S100A1, KCTD1,
SIRT6, MC2R, EN1, HSD17B4, AQP3, LEF1, IL2, GAA, BRCA1, RPS6KB1, JUNB, SESN2, TXNRD3, NEUROG3, MET, SCAF11, RHOA, PLAG1, CDH1, SDHB, NAGA, DCTN6, MYC, FOXM1, PRKD1,
VEGFC, CDKN1B, EGFR, STAR, HIF1A, PRKAA2, NNT, ALCAM, ACOT7, KDM6A, TAF1, FOXO1, PRKAA1, BIRC3, CASP3, CAD, OBP2A, IL13, ITGB4, AKT3, ACTG1, HSPD1, MTOR, KIF22, ARHGAP31,
ETV6, FOSB, SOX4, NOS2, STAT3, ACACA, ESR1, ZNRF3, JAG1, SPHK1, SF1, NDRG2, GHSR, SFN, DGKZ, APOBEC3B, LILRB1, EZH2, PIM1, COL17A1, BBC3, PCLAF, PRKACA, PGR, PIK3CD,
RRM2, B9D1, EIF4E, MMP9, MARCKS, BCL10, ACKR3, POTEM, TGFA, SGTA, IFI27, LAMB3, RUNX3, ZEB2, TSC1, PCYT1B, GATA6, CDK1, MDM2, PPM1D, SST, SCN7A, SMARCA2, KMT2A, FGFR1
